Organism: Homo sapiens
Source: Harmonizome dataset TISSUES Text-mining Tissue Protein Expression Evidence Scores
Set type: tissue
Association: protein-tissue associations from automated text-mining of biomedical literature
Measurement: association by text-mining

Genes (210):
RHBDF2 ACVR1C QRICH2 PRR15L XIAP AKT1 ALCAM TP53 CDH1 MUC16 HEG1 CASP3 MEG3 EZH2 MMP2 ARHGAP19 FKBP10 SMARCD1 ZNF74 MLXIP BIRC5 WWTR1 XCL2 BAX PLAAT3
ACOD1 CD44 CCL18 S100A14 DACT3 VEGFA BRCA1 ALDH1A1 RBBP8 ADAM17 SUZ12 CIAPIN1 H3-3A H3-3B HOXC5 EHD2 PYGO2 DPH1 BCL2L1 CNTN4 TMPRSS3 PCM1 ZBTB10 STN1 WFDC2
ACD MIR210 MBTPS1 PSME1 ESR1 CCNI NDC80 CD46 PPM1A AMHR2 CLDN4 PLAU PRCD H3-7 RPA2 OPCML ANXA5 CDH2 MIRLET7E GLIPR1 NUF2 GALNT3 TGM2 E2F1 MYD88
ACRBP FOXQ1 ACVR1B UQCRFS1 WNT5A FSHR H1-3 TNFSF10 FERMT2 HOXD9 DOK1 SMAD2 CXCL12 IGHV3-30 TRPC6 SMAD4 MMP9 G0S2 EPB41L1 HOXA9 GDI2 KPNA2 NRP1 TMPRSS4 BST1
RHOB EGFR TIMP2 TBX1 TAFAZZIN CASP8 MIR100 MIR214 CCND1 FAP CCNG2 HOXD10 HIF1A AKT2 COL11A1 STIP1 CHKA HRAS ABCC5 CTCF BECN1 XCR1 LGALS7B ERBB2 AGTR2
CD163 AKAP12 RYK MIR192 SKP2 MIR10B COX8A HYAL1 DIRAS3 PTEN MIR22 NFYA SHPK HRK CTBP2 HEATR6 XCL1 ROBO4 TNF PLK1 CNTN6 IKBKB HOXB13 KRAS CTCFL
ESR2 CCNG1 PROK1 FASLG MMP14 BSG MED1 BMI1 TSC22D3 GBE1 AKAP1 PGR RBL2 DNAJB11 STAT5A NEU2 ZEB1 CCNE2 HOXA13 GNRH2 OVGP1 SOX11 GREM1 MMP19 GNRHR
TNFRSF6B NRAS IL18BP SRC DNTT TWNK MUC1 SPA17 B4GALNT3 F8 RAD51 PLK2 FLNB CD248 EED FGFR3 BAD RRM2 FN1 ROBO2 ERCC5 DNMT1 TYMP TXNDC9 CDKN1A
DSG2 CDC42 ELF3 SLC7A5 CXCR2 SLC22A1 SEBOX CLDN7 SMAD6 IGFBP7

Set: epithelial ovarian cancer cell
Cancer that occurs in the cells on the surface of the ovary. (BRENDA Tissue and Enzyme Source Ontology, BTO_0004094)
